Organism: Homo sapiens
Source: Harmonizome dataset GO Biological Process Annotations
Set type: biological process
Association: gene-biological process associations from curated gene annotations
Measurement: association by literature curation

Genes (33):
- CAVIN1 (caveolae associated protein 1)
- CCNH (cyclin H)
- CDK7 (cyclin dependent kinase 7)
- ERCC2 (ERCC excision repair 2, TFIIH core complex helicase subunit)
- ERCC3 (ERCC excision repair 3, TFIIH core complex helicase subunit)
- GTF2H1 (general transcription factor IIH subunit 1)
- GTF2H3 (general transcription factor IIH subunit 3)
- GTF2H4 (general transcription factor IIH subunit 4)
- KAT2B (lysine acetyltransferase 2B)
- MAPK3 (mitogen-activated protein kinase 3)
- MNAT1 (MNAT1 component of CDK activating kinase)
- POLR1A (RNA polymerase I subunit A)
- POLR1B (RNA polymerase I subunit B)
- POLR1C (RNA polymerase I and III subunit C)
- POLR1D (RNA polymerase I and III subunit D)
- POLR1E (RNA polymerase I subunit E)
- POLR1F (RNA polymerase I subunit F)
- POLR1G (RNA polymerase I subunit G)
- POLR1H (RNA polymerase I subunit H)
- POLR2E (RNA polymerase II, I and III subunit E)
- POLR2F (RNA polymerase II, I and III subunit F)
- POLR2H (RNA polymerase II, I and III subunit H)
- POLR2K (RNA polymerase II, I and III subunit K)
- POLR2L (RNA polymerase II, I and III subunit L)
- RRN3 (RNA polymerase I transcription factor RRN3)
- TAF1A (TATA-box binding protein associated factor, RNA polymerase I subunit A)
- TAF1B (TATA-box binding protein associated factor, RNA polymerase I subunit B)
- TAF1C (TATA-box binding protein associated factor, RNA polymerase I subunit C)
- TAF1D (TATA-box binding protein associated factor, RNA polymerase I subunit D)
- TBP (TATA-box binding protein)
- TCOF1 (treacle ribosome biogenesis factor 1)
- TTF1 (transcription termination factor 1)
- UBTF (upstream binding transcription factor)

Gene list: transcription from rna polymerase i promoter
The synthesis of RNA from a DNA template by RNA polymerase I (RNAP I), originating at an RNAP I promoter. (Gene Ontology, GO_0006360)
Link: http://amigo.geneontology.org/amigo/term/GO:0006360
